# mucocutaneous leishmaniasis

Organism: Rattus norvegicus
Source: Rat Genome Database disease ontology annotations
Evidence codes: ISO sequence orthology

A leishmaniasis that involves a chronic inflammatory process involving the nasal, pharyngeal, and laryngeal mucosa, which can lead to extensive tissue destruction, caused by protozoan parasites belonging to the genus Leishmania. The infection is characterized by granulomatous lesion which can destroy upper respiratory tract mucosa.

Genes annotated directly (3):
- Ifng (interferon gamma): ISO from CTD PMID:7854095
- Lta (lymphotoxin alpha): ISO PMID:7595196
- Tnf (tumor necrosis factor): ISO PMID:7595196

Identifier: DOID:9155
Synonyms: cutaneous leishmaniasis, American; Mucocutaneous Leishmaniases; mucocutaneous leishmaniasis, American; New World cutaneous leishmaniasis
Parent terms: is a cutaneous leishmaniasis; is a upper respiratory tract disease
